Organism: Homo sapiens
Source: Enrichr library Rare Diseases GeneRIF ARCHS4 Predictions
Set type: genes associated with a disease
Resource: https://www.ncbi.nlm.nih.gov/gene/about-generif

Genes (200):
FNBP1, NOP53, TAP1, ARHGAP9, DOCK10, PARP8, APOL6, ADAR, EMB, CASP1, GBP5, ELF1, TPT1, IL10RA, P2RY10, LPXN, MSN, LYN, CTDSP1, HLA-A, OAS1, JAK3, PSD4, PARP12, LCP1,
TRANK1, GSTK1, FYB1, WIPF1, TRIM25, MYO9B, CCDC88B, ARHGEF1, EHBP1L1, CD48, PTPRC, PARVG, RP11-488L18.4, DEF6, RIN3, NBEAL2, MYO1G, ADCY7, RAC2, BTN3A3, PARP14, GVINP1, IL2RG, ARHGAP27, DAZAP2,
KDM2A, B2M, CD247, RNF213, SAMHD1, MX1, RASSF5, ANXA11, STAT6, INPP5D, GMFG, STAT5B, LSP1, CD53, TRIM22, FMNL1, ICAM3, SP110, GRK2, IL16, TRAPPC10, NCKAP1L, PPP1R18, LCP2, CARD11,
RCSD1, TCIRG1, TRIM21, CARMIL2, DIAPH1, GMIP, UNC13D, PSME1, CYTIP, PARP10, DENND2D, CSK, PFN1, APBB1IP, CDC42SE1, ARHGDIB, SIPA1, PTK2B, ISG20, SELPLG, C11orf21, BTN3A1, ARHGAP30, AKNA, DOCK8,
PLAAT4, MX2, KLF13, PLCB2, ITGAL, DOCK2, ACAP1, PTPN6, GBP2, RUNX3, CORO1A, IKZF1, TRAF3IP3, ADGRE5, P2RY8, ARHGAP4, TNFRSF14, TRBC2, SLFN5, SP140, PSMB9, RBL2, SHKBP1, ISY1-RAB43, CASP4,
PRKCH, NLRC5, PTPRCAP, ITK, LY75, ARPC1B, HLA-E, OAS2, TMC6, ACTR3, EML3, ELF4, DTX3L, MBNL1, PIK3CD, EVI2B, ATP2A3, GIMAP7, APOL3, MCL1, CD28, TBC1D10C, WAS, ETS1, GRK6,
LGALS9, ZAP70, PCED1B, TRAC, TAGAP, OAS3, GIMAP6, CYTH1, SEPTIN1, TBC1D2B, CMTR1, MAP4K1, TNFSF10, TEP1, RPS6KA1, SH3BP1, THEMIS2, ARHGEF6, LIMD2, LAPTM5, CD37, GIMAP5, RASAL3, HCLS1, CCDC88C,
GIMAP4, GPSM3, ARHGAP25, RGS14, SASH3, HLA-B, SUN2, RNF166, MYD88, SAMD9, SP100, TGFB1, IRF9, IFI16, PPP6R1, UBA7, ARHGAP45, PTPN22, ARAP1, RASGRP2, DENND1C, TMC8, TYK2, IRF1, CD3E

Set: Venezuelan equine encephalitis
